Organism: Homo sapiens
Source: Gene Ontology annotations
Aspect: molecular function
Evidence codes: IBA biological aspect of ancestor; IDA direct assay

Genes annotated directly (3):
- MTMR6 (myotubularin related protein 6): enables, IDA PMID:22647598; IBA
- MTMR8 (myotubularin related protein 8): enables, IDA PMID:22647598; IBA
- MTMR7 (myotubularin related protein 7): enables, IBA

Further genes annotated to more specific terms (13):
- FIG4 (FIG4 phosphoinositide 5-phosphatase)
- INPP5E (inositol polyphosphate-5-phosphatase E)
- MTM1 (myotubularin 1)
- MTMR1 (myotubularin related protein 1)
- MTMR14 (myotubularin related protein 14)
- MTMR2 (myotubularin related protein 2)
- MTMR3 (myotubularin related protein 3)
- MTMR4 (myotubularin related protein 4)
- OCRL (OCRL inositol polyphosphate-5-phosphatase)
- PIKFYVE (phosphoinositide kinase, FYVE-type zinc finger containing)
- PTPRQ (protein tyrosine phosphatase receptor type Q)
- SYNJ1 (synaptojanin 1)
- SYNJ2 (synaptojanin 2)

GO term: phosphatidylinositol-3,5-bisphosphate phosphatase activity
Catalysis of the reaction: 1-phosphatidyl-1D-myo-inositol 3,5-bisphosphate + H2O = 1-phosphatidyl-1D-myo-inositol phosphate + phosphate.
Identifier: GO:0106018
Parent terms: is a phosphatidylinositol bisphosphate phosphatase activity
Child terms with annotated genes: phosphatidylinositol-3,5-bisphosphate 5-phosphatase activity (7); phosphatidylinositol-3,5-bisphosphate 3-phosphatase activity (12)
